Relations of Homo sapiens OR7C2 in curated interaction databases, through Pathway Commons

OR7C2 interacts with DYNLL1 (IntAct/BioGRID) [PMID 32296183].